Organism: Candidozyma auris
Source: Gene Ontology annotations
Aspect: biological process
Evidence codes: IEA electronic annotation

Genes annotated directly (1):
- B9J08_001434: acts upstream of or within, IEA

GO term: ribosomal large subunit assembly
The aggregation, arrangement and bonding together of constituent RNAs and proteins to form the large ribosomal subunit.
Identifier: GO:0000027
Parent terms: is a protein-RNA complex assembly; part of ribosome assembly; part of ribosomal large subunit biogenesis
